# positive regulation of mesenchymal cell proliferation

Organism: Bos taurus
Source: Gene Ontology annotations
Aspect: biological process
Evidence codes: IEA electronic annotation

The process of activating or increasing the rate or extent of mesenchymal cell proliferation. Mesenchymal cells are loosely organized embryonic cells.

Genes annotated directly (2):
- LRP5 (LDL receptor related protein 5): involved in, IEA
- CHRD (chordin): involved in, IEA

Further genes annotated to more specific terms (1):
SHH

Identifier: GO:0002053
Synonyms: up regulation of mesenchymal cell proliferation; up-regulation of mesenchymal cell proliferation; upregulation of mesenchymal cell proliferation
Parent terms: is a positive regulation of cell population proliferation; is a regulation of mesenchymal cell proliferation
Regulates: positively regulates mesenchymal cell proliferation
Child terms with annotated genes: positive regulation of mesenchymal cell proliferation involved in ureter development (1)
